resistance to decamethylenediguanidine
Schizosaccharomyces pombe, PomBase single-locus phenotype annotations

An increased chemical resistance phenotype observed in the vegetative growth phase of the life cycle in which cells grow in the presence of a higher concentration of decamethylenediguanidine than normal.

Identifier: FYPO:0001433
Synonyms: resistance to Anticoman; resistance to decamethylenediguanidine during vegetative growth; resistant to decamethylenediguanidine
Parent terms: is a increased resistance to chemical during vegetative growth

Genes whose perturbation gives this phenotype (1):
- pma1 (P3-type proton ATPase Pma1): pma1-1 (amino_acid_mutation, Not assayed or wild type, cell growth assay) PMID:2832071
